# Bhlhe40 (basic helix-loop-helix family, member e40)

Organism: Mus musculus
Source: ChIP-Atlas target genes
Method: ChIP-seq peaks within 1 kb of the transcription start site, averaged over public experiments; at most 1,000 genes are listed

Genes ranked by mean peak score (1000):
Pip4p1, Cstf1, Aurka, Kdm4b, Polr3a, Bnip3, Ip6k1, Zfp292, Washc1, Btaf1, Pes1, Pip5k1c, Eid1, Cnpy3, Senp8, Myo9a, Cks2, Atp6v1h, Cited2, Stmn1, Dpy19l3, Mrpl54, Ppp1r37, Lamp1, Chlsn,
Ankrd12, Get4, Morc2a, Pgap2, Nup98, Top3a, Smcr8, Adck5, Hat1, Mfsd1, Srd5a3, Ube2q1, Tsn, Tmem248, Ccdc126, Hdgf, Yy1, Gpn3, Fam216a, Matr3, Lonp1, Catsperd, Oser1, Zfp263, Ciart,
Rsad1, Rps28, Ndufa7, Dgat2, Gmfb, Impdh1, Camk2d, Tnrc6c, Tbcel, Rnf40, Cfap119, Ddx39a, Rps29, Casc3, Gadd45g, Vps26a, Mical3, Tbl2, Nr6a1, Zbtb8os, Rbbp4, Slf2, Fam168b, Nptn, Gdpgp1,
Cib1, Tet3, Slc36a1, Sde2, Atp6v0d1, Ube2i, Mapk6, Mllt1, Znhit6, Mgrn1, Pdpr, Pdcd11, Atp5mk, Uqcc3, Uqcc2, Lsm14b, Dvl2, Eif6, Rps20, Bcas2, Tomt, Lamtor1, Psme3, Cltc, Canx,
Aspscr1, Cc2d1b, Tbc1d15, Srfbp1, Klf11, Prpf3, Dyrk1b, Gnb1, Ddhd2, Hoga1, Nat10, Tmem192, Crebrf, Med17, Arhgap12, Sik3, Pafah1b2, Dtd1, Phf7, Bap1, Mex3d, Jmy, Rad9a, Ppm1a, Erlin1,
Epn1, Ccnh, Ilf3, Ube2b, Ddx18, Cfap20, Ccdc107, Nudt9, Scaf11, Eif4a1, Serf2, Grpel2, Rmi1, Hnrnpk, Hsf2, Dcaf4, Dhps, Ifrd2, Usp53, Atp6v1c1, Mrto4, Emc1, Dnajc16, Tex10, Retreg2,
Cnppd1, Taf6l, Tbc1d13, Tspyl1, Uvrag, Acyp1, Map2k7, Jtb, Washc2, Dhx33, Nsun6, Arl5b, Rabgap1, Calr3, 1700030K09Rik, Washc4, Micu1, Tef, Larp1, Cry2, Zmym6, Dnajc13, Atxn3, Napa, Sord,
Trappc8, Snapin, Rabep1, Hif1a, Atxn2, Tomm20, Vps33a, Cdk4, Zbtb40, Tnfaip3, Gns, Ten1, Acox1, Sdad1, Per2, Atp11b, Srek1, Zcwpw1, Mepce, Mycbp, Gtf2f1, Dynll1, Adissp, Spns2, Slc25a36,
Fdxr, Phb1, Pias4, Hcfc2, Zfp62, Pex39, Rad51ap1, Ferry3, AW549877, Bax, Hmgn2, Me2, Nucleolin, Kmt2c, Garin5a, Emc10, Sec24a, Shmt1, Ttc32, Atp6v0b, Ccdc22, Parp2, Ubap2l, Ltap1, Nr1d2,
Mphosph9, Mtrfr, Gsr, Nopchap1, Pcx, Epb41l4b, Yif1b, Hps5, Gtf2h1, Phlpp1, Zpbp, Rnf7, Bhlhe40, Ubxn6, Faf1, B9d1, Smg1, Usp31, Pgm2l1, Ralb, Aatf, Thumpd2, Mphosph8, Vps26c, Cul5,
Rab7, Eps15l1, Rpl10a, Mcoln1, Focad, Arl4a, Hacl2, Hsph1, Nfx1, Taf4b, Alg1, Slc35a5, Atg3, Rnf115, Polr3c, Tex264, Tbkbp1, Leng8, Trpm7, Rev1, Mthfr, Clcn6, Zranb2, Cln3, Bptf,
Stx4a, Cryzl1, Vdac2, Prr3, Gnl1, Hapstr1, Usp36, Mthfd1l, Ubxn11, Nufip1, Gpalpp1, Clcn7, Wdr26, Afg2a, Nudt6, Marchf8, Rmc1, Uqcc6, Eif1, Cacybp, Tsr3, Gnptg, Scap, Rps11, Lss,
Cpq, Lmbr1l, Arvcf, Lgals8, Rbbp6, Cry1, Magt1, Zfp944, Zfp758, Pcm1, D8Ertd738e, Ppia, Gga2, Vac14, Txnip, Tom1l2, Ftl1, Drc3, Cacul1, Tmem181a, Zfp943, Zfp942, Hnrnph2, Gla, Xpot,
Natd1, Bloc1s1, Hnrnpm, Pkn2, Slmap, Ubb, Slc38a2, Brpf1, Mpv17, Wdr70, Atp7a, Ercc6l, Itpr3, Dclre1c, Rab20, Arfgef2, Ndufaf4, Zfp507, Commd9, Ankrd28, Stub1, Neurl2, Ctsa, Dgkh, Zzz3,
Ctnna3, Mrps18c, Helq, Rpl14, Ube2s, P4hb, Atf7, E2f1, Sco2, Usp6nl, Scamp3, Tnk2, Atf1, 2310022B05Rik, Qdpr, Zbtb21, Tbccd1, Dnajb11, Eef2k, Sspn, Mrpl28, Septin11, Immt, Mccc1, Sppl3,
Slc61a1, Trappc10, Zc3h8, Ubn1, Glyr1, Wdr4, Ubtd1, Nsd3, Mms19, Abracl, Acvr1b, Rnmt, Mims1, Flcn, Rhobtb2, Rcbtb1, Coq8b, Dhodh, Rps21, Rara, Egln2, Macrod1, Urgcp, Prxl2a, Atp6v0e,
Elovl3, Selplg, Washc5, Nsmce2, Cnih4, Cdk5rap3, Fbxo30, Fntb, Zfp933, Ccdc38, Amdhd1, Sh3tc1, Caprin2, Vps16, Pced1a, Rragc, Sec11a, Atf7ip, Siva1, Prmt2ip, Tgoln2, Tgoln1, Tmem185b, Rnf44, Rrn3,
Klf10, Zfp871, Pik3r3, Srsf6, Il6ra, Slc41a1, Cmss1, Mien1, Tada2a, Brox, Aida, Snn, Fkbp4, Trappc5, Naa40, Avpi1, St6galnac3, Ubr5, Gid4, Tnpo2, Hps3, Snrnp200, 1810024B03Rik, Arsa, Ipo4,
Spg21, Atg10, Osbpl1a, Rchy1, Dyrk1a, Tmem33, Fbxo8, Cep44, Rufy1, Ninj1, Cep295, Tatdn2, Nop53, Hexa, Fam174c, Nol8, Cenpp, Khdrbs1, Alkbh5, Stk10, Mrpl48, Anxa9, Tmem19, Iba57, Sub1,
Cnot4, Fam90a1b, Apoo, Naf1, Ypel5, Eif5a2, Yeats2, Hes1, Coro1b, Tanc2, Asmt, Asxl2, Pcbp1, Dynlt2a2, Dynlt2a3, Smim14, Dennd6a, Nbn, Tex14, Sack1g, Unc13a, Tent5d, Chmp1b2, Arhgap17, Hilpda,
Tbc1d2, Parp1, H4c11, Socs2, Pus7, Pbrm1, Mat2b, Agpat5, Hdac5, Slamf7, Scand1, Cnbd2, Jade1, Sgta, Zdhhc14, Relb, Rab21, Slc25a26, Usp12, Map1s, Insig1, Srebf1, Stt3b, Nfkb2, Arhgap45,
Ccdc86, Scpep1, Nup50, Ccno, Tcte3, Fhit, Zfat, Tbl1xr1, Nfatc3, Tmem123, Gbp9, Kbtbd7, Atxn7l1, Gtf2ird2, Zc3h11a, Zbed6, Cers2, Rad51c, Capn10, Cyp4v3, Nmd3, Ywhaq, Coq8a, Spg11, Wdcp,
Eeig2, Adh5, Max, Nampt, Ermardl1, Zfp644, Jade2, Zfp655, Rpl34-ps1, Rpl34, Ece1, Zfp91, Phc3, Lpxn, Cyrib, Supt16, Fam32a, Zfp526, Nop2, Cdk7, Nrbf2, Coprs, Ermardl2, Ccdc6, Aldoa,
Gamt, Xrcc1, Tnrc6b, Pbld2, Hnrnph3, Fam50a, U2af2, Thra, Msra, Oxa1l, Ddx10, Gm4925, Arl1, Dhrs13, Dctn4, Nup205, Atp6ap2, A430005L14Rik, Tigd5, Eef1d, Eif5a, Hs1bp3, Zfp608, Pdhb, Mbtd1,
Sfswap, Orai2, Vma21, Rbks, Babam2, C030006K11Rik, Treml2, Rsbn1, Rpp38, Pi4k2a, Igf2r, Ermard, Abcc4, Gigyf2, Tmem126b, Tada1, Zfp740, Foxred2, Cuta, Slc25a40, Pard6b, Dbf4, Cct8, Zmynd12, Ppcs,
Rps3a1, Epc1, Nt5c, Ran, Tpp2, Afg2b, Anln, Matcap2, Sertad2, Ddx55, Sumf1, Mettl27, Txnl4b, Samsn1, Dhx38, Utp18, Rfc1, Mapk8, Trp53inp1, Klf16, Eif4g1, Irs2, Phospho1, Rfx5, Ctsd,
Fam13b, C1qbp, Ptpa, Crat, Trmt10a, Ripk3, Mttp, Neu1, Atf4, 1810055G02Rik, Rab5a, Clk3, Cpeb2, Foxo3, Stard7, Slc25a46, Lap3, Amigo1, Lamtor5, Bbc3, Slc25a33, Nabp1, Ap1m1, Uqcc5, Krr1,
Commd8, St7, Dedd2, Mrpl27, Kdm4c, Eme1, Rexo2, Mief2, Tbc1d17, Akt1s1, Dazap1, Vps37b, Ormdl3, Timm22, Slc49a4, Hnrnpf, Rmnd5a, Pet117, Kat14, Nfix, Wdr81, Ydjc, Ccdc116, Ubald1, Zfp729a,
Slc37a3, Mtmr3, Cep85, Slc26a11, Sgsh, A130010J15Rik, Polg, Tjp3, Harbi1, Atg13, Picalm, Dcakd, Usp3, Sae1, Rab24, Prelid1, Rfesd, Plpbp, 6430548M08Rik, Cep57, Pdss1, Nr1d1, Slc75a1, Snx18, Selenow,
Osbpl2, Rabif, Calr, E2f3, Pdk1, Bsg, Ap1b1, Abcc10, Nadk, Cetn3, Mtch2, Zbtb10, Naa50, Atp6v1a, Naa30, Calm3, Eif4b, U2surp, Gtpbp10, Ern1, Slc38a7, Or4e2, H4c3, Trmt6, Mcm8,
Gstm1, Tia1, Pmm1, Inf2, Pole4, Amdhd2, Cbl, Prdm4, Ikzf1, Clcn3, Vps11, Qtrt1, Wsb1, Tbc1d20, Cdk5r1, Cnpy2, Tesmin, Art5, Sumo3, Ptp4a1, Napepld, Gcat, Rer1, Morn1, Prrc2c,
Ahcyl2, Mettl13, Cstb, Slc25a39, Sephs2, Clock, Rasip1, Trip4, Gtf2ird1, Kyat1, Dnajc1, Hsdl1, Dnaaf1, Bahcc1, Rnls, Gpkow, Mea1, Klhdc3, Pdxk, Ropn1l, Pa2g4, Sf3b5, Cd2bp2, Piezo1, Fam76b,
Slc35a4, Apbb3, Lrrc51, Serac1, Gtf2h5, Cabcoco1, Suco, Slc7a1, Atp6v1e1, Topors, Tzmp1, Gstt2, Stard4, Nme1, Cnot8, Pom121, Tmem86a, Polr2h, Get3, Flii, Dtnbp1, Arid5a, Baz1b, Agtpbp1, Prcp,
Ddias, Msantd2, Selenof, Hs2st1, Ywhag, Eif4ebp2, Mafk, Aars1, Slc18a1, Atp6v1b2, Mlx, Syce2, Arpc3, Dpm2, Med11, Zfp764, Frmd6, Ddx5, Cep95, Nckap5l, Shb, Galc, Rcan3, Gse1, Tbk1,
Rab3gap2, Srcap, 2310061I04Rik, Cyba, Hmox1, Hps1, Zfp747, Slc29a1, C87436, Rad50, Btbd7, Zdhhc3, Ppp1r15b, Exosc7, Galnt11, Tspan13, Npat, Myo1c, Golga5, Atm, Tsfm, Gaa, Dnajb4, Rabgef1, Fubp3,
Cd164, Prkcsh, Odad3, Khk, Mrpl45, Icam5, Bfar, Dock10, Trim65, Cnksr3, Rps6ka4, Hk1, St8sia4, Mccc2, Dnase2a, Arhgap35, Tfb2m, Cnst, Usp4, Trit1, Sirt1, Mtbp, Mrpl13, Tra2a, Fam171b,
Srek1ip1, Cwc27, Tbc1d24, Lcorl, G3bp1, Ap1g1, Prpf39, Osbp2, Cdkn1b, Zfyve26, Rad51b, C1rl, Polr2m, Slc2a6, B3gnt9, Atp5f1d, Gbp4, Wbp2, Tfap4, Tmem131l, Ogdhl, Srsf1, Kctd5, Dap3, Zfp408,
Map2k6, Rhobtb1, Narf, Spop, Spring1, Rnft2, Zeb2, Cdkl1, Crlf3, Lsg1, Il10rb, Bcor, Oasl1, Trim3, Pde12, BC003965, Marf1, Ripor2, Jmjd1c, Sult2b1, Psmd5, Mbd1, Ppat, Paics, Rtn4,
Elovl1, Mtrr, Fastkd3, Rpl22, Usp32, Thap7, Ube4b, Ly9, Mob1b, Pms2, Aimp2, Zdhhc23, Mapda, Fbl, Ric1, Ttc39b, Rnasek, Sugt1, Qsox2, Gnpat, Fsaf1, Gabarap, Bola1, Stx6, Zbtb5,
Tmem11, Lcmt2, Ube3d, Lmnb1, Tapbp, Chchd3, Eef2, Trnp1, Tmem100, Ubap2, Znrf2, Clcn2, Actb, Gba1, Pdcd6ip, Noc3l, Vps18, Ext2, Mbd3, Dusp1, Wdr38, Cox20, Ube2e3, Aldh3a2, Dhrs11
